# glucosylceramide catabolic process

Organism: Xenopus laevis
Source: Gene Ontology annotations
Aspect: biological process
Evidence codes: IEA electronic annotation

The chemical reactions and pathways resulting in the breakdown of glucosylceramides, any compound formed by the replacement of the glycosidic hydroxyl group of a cyclic form of glucose by a ceramide group.

Genes annotated directly (2):
- gba1.L (glucosylceramidase beta 1 L homeolog): acts upstream of or within, IEA
- gba2.S (glucosidase, beta (bile acid) 2 S homeolog): acts upstream of or within, IEA

Identifier: GO:0006680
Synonyms: glucosylceramide breakdown; glucosylceramide catabolism; glucosylceramide degradation
Parent terms: is a glucosylceramide metabolic process; is a glycosylceramide catabolic process
